Set: Ganglioside GD1b (d18:1/20:0)
Species: Homo sapiens
Database: Harmonizome dataset HMDB Metabolites of Enzymes
Link: http://www.hmdb.ca/metabolites/HMDB11828
Set type: metabolite
Association: protein-metabolite associations by manual literature curation
Measurement: association by literature curation

Genes (39):
- PIGY (phosphatidylinositol glycan anchor biosynthesis class Y)
- PLEKHA8P1 (pleckstrin homology domain containing A8 pseudogene 1)
- B3GNT5 (UDP-GlcNAc:betaGal beta-1,3-N-acetylglucosaminyltransferase 5)
- PIGG (phosphatidylinositol glycan anchor biosynthesis class G (EMM blood group))
- PIGO (phosphatidylinositol glycan anchor biosynthesis class O)
- PIGA (phosphatidylinositol glycan anchor biosynthesis class A)
- PIGK (phosphatidylinositol glycan anchor biosynthesis class K)
- PIGS (phosphatidylinositol glycan anchor biosynthesis class S)
- PIGU (phosphatidylinositol glycan anchor biosynthesis class U)
- PIGT (phosphatidylinositol glycan anchor biosynthesis class T)
- B3GALT5 (beta-1,3-galactosyltransferase 5)
- CPTP (ceramide-1-phosphate transfer protein)
- PIGV (phosphatidylinositol glycan anchor biosynthesis class V)
- GLTPD2 (glycolipid transfer protein domain containing 2)
- PIGF (phosphatidylinositol glycan anchor biosynthesis class F)
- GBA2 (glucosylceramidase beta 2)
- GM2A (ganglioside GM2 activator)
- CD1C (CD1c molecule)
- PIGN (phosphatidylinositol glycan anchor biosynthesis class N)
- PIGC (phosphatidylinositol glycan anchor biosynthesis class C)
- PIGZ (phosphatidylinositol glycan anchor biosynthesis class Z (Gwada blood group))
- NPC2 (NPC intracellular cholesterol transporter 2)
- PIGW (phosphatidylinositol glycan anchor biosynthesis class W)
- PIGP (phosphatidylinositol glycan anchor biosynthesis class P)
- CD1A (CD1a molecule)
- PLEKHA8 (pleckstrin homology domain containing A8)
- PIGH (phosphatidylinositol glycan anchor biosynthesis class H)
- GPAA1 (glycosylphosphatidylinositol anchor attachment 1)
- PIGL (phosphatidylinositol glycan anchor biosynthesis class L)
- PIGQ (phosphatidylinositol glycan anchor biosynthesis class Q)
- CD1E (CD1e molecule)
- CD1D (CD1d molecule)
- PIGB (phosphatidylinositol glycan anchor biosynthesis class B)
- LBP (lipopolysaccharide binding protein)
- PIGM (phosphatidylinositol glycan anchor biosynthesis class M)
- GBGT1 (globoside alpha-1,3-N-acetylgalactosaminyltransferase 1 (FORS blood group))
- GLTP (glycolipid transfer protein)
- CD1B (CD1b molecule)
- PIGX (phosphatidylinositol glycan anchor biosynthesis class X)
